SCAR complex
Homo sapiens, miEAA, miRPathDB GO Cellular component mature

microRNAs (2):
hsa-miR-155-5p, hsa-miR-4308
